Organism: Homo sapiens
Source: Enrichr library Rummagene signatures
Set type: gene sets mined from supplementary tables of open-access papers
Resource: https://rummagene.com/

Labelled up (131):
- PSG7 (pregnancy specific beta-1-glycoprotein 7)
- GADD45A (growth arrest and DNA damage inducible alpha)
- LRRC42 (leucine rich repeat containing 42)
- ST13P4 (ST13, Hsp70 interacting protein pseudogene 4)
- AP2S1 (adaptor related protein complex 2 subunit sigma 1)
- ABHD14B (abhydrolase domain containing 14B)
- ECT2 (epithelial cell transforming 2)
- COX8A (cytochrome c oxidase subunit 8A)
- SNRPB (small nuclear ribonucleoprotein polypeptides B and B1)
- AJUBA (ajuba LIM protein)
- RB1 (RB transcriptional corepressor 1)
- RAB7A (RAB7A, member RAS oncogene family)
- PRSS3P2 (PRSS3 pseudogene 2)
- LYPLA2 (lysophospholipase 2)
- CHMP4BP1 (charged multivesicular body protein 4B pseudogene 1)
- RHEB (Ras homolog, mTORC1 binding)
- PRSS2 (serine protease 2)
- RRAS2 (RAS related 2)
- RPS2 (ribosomal protein S2)
- ETHE1 (ETHE1 persulfide dioxygenase)
- MTHFD2 (methylenetetrahydrofolate dehydrogenase (NADP+ dependent) 2, methenyltetrahydrofolate cyclohydrolase)
- TPGS1 (tubulin polyglutamylase complex subunit 1)
- CEACAM1 (CEA cell adhesion molecule 1)
- AQP5 (aquaporin 5)
- UPK3A (uroplakin 3A)
- CHMP2B (charged multivesicular body protein 2B)
- PSG6 (pregnancy specific beta-1-glycoprotein 6)
- WDR26 (WD repeat domain 26)
- PFDN2 (prefoldin subunit 2)
- RPS15 (ribosomal protein S15)
- EIF5B (eukaryotic translation initiation factor 5B)
- ARFIP1 (ARF interacting protein 1)
- PABPC1 (poly(A) binding protein cytoplasmic 1)
- ATP5MC2 (ATP synthase membrane subunit c locus 2)
- PTGES3 (prostaglandin E synthase 3)
- HNRNPCL2 (heterogeneous nuclear ribonucleoprotein C like 2)
- PDLIM1 (PDZ and LIM domain 1)
- RAB2A (RAB2A, member RAS oncogene family)
- CD99 (CD99 molecule (Xg blood group))
- TM6SF2 (transmembrane 6 superfamily member 2)
- YWHAZ (tyrosine 3-monooxygenase/tryptophan 5-monooxygenase activation protein zeta)
- UBE2D1 (ubiquitin conjugating enzyme E2 D1)
- GLUL (glutamate-ammonia ligase)
- USP38 (ubiquitin specific peptidase 38)
- CAB39 (calcium binding protein 39)
- RNF128 (ring finger protein 128)
- PRNP (prion protein (Kanno blood group))
- TXNRD1 (thioredoxin reductase 1)
- TMEM33 (transmembrane protein 33)
- PPP1R2P1 (protein phosphatase 1 regulatory inhibitor subunit 2 pseudogene 1)
- MRPL14 (mitochondrial ribosomal protein L14)
- RALA (RAS like proto-oncogene A)
- EMC8 (ER membrane protein complex subunit 8)
- PHLDB2 (pleckstrin homology like domain family B member 2)
- SGMS1 (sphingomyelin synthase 1)
- RAD23B (RAD23 nucleotide excision repair protein B)
- UBE2F (ubiquitin conjugating enzyme E2 F (putative))
- IFNGR1 (interferon gamma receptor 1)
- PABPC3 (poly(A) binding protein cytoplasmic 3)
- PRPF31 (pre-mRNA processing factor 31)
- TMOD3 (tropomodulin 3)
- PSG3 (pregnancy specific beta-1-glycoprotein 3)
- MAPK9 (mitogen-activated protein kinase 9)
- PRSS1 (serine protease 1)
- RTN4 (reticulon 4)
- LGALSL (galectin like)
- STK3 (serine/threonine kinase 3)
- CHMP4B (charged multivesicular body protein 4B)
- STX11 (syntaxin 11)
- USP10 (ubiquitin specific peptidase 10)
- CEACAM7 (CEA cell adhesion molecule 7)
- LACTB (lactamase beta)
- PRRG1 (proline rich and Gla domain 1)
- PSG9 (pregnancy specific beta-1-glycoprotein 9)
- FGF19 (fibroblast growth factor 19)
- RBM27 (RNA binding motif protein 27)
- RAP1B (RAP1B, member of RAS oncogene family)
- BPGM (bisphosphoglycerate mutase)
- UBE2G1 (ubiquitin conjugating enzyme E2 G1)
- ST13 (ST13 Hsp70 interacting protein)
- AFTPH (aftiphilin)
- BTG1 (BTG anti-proliferation factor 1)
- VAPA (VAMP associated protein A)
- IFNGR2 (interferon gamma receptor 2)
- CEACAM6 (CEA cell adhesion molecule 6)
- STK39 (serine/threonine kinase 39)
- BCL2A1 (BCL2 related protein A1)
- SMIM15 (small integral membrane protein 15)
- HNRNPCL1 (heterogeneous nuclear ribonucleoprotein C like 1)
- HNRNPCL4 (heterogeneous nuclear ribonucleoprotein C like 4)
- PRSS3 (serine protease 3)
- NFIB (nuclear factor I B)
- CUTA (cutA divalent cation tolerance homolog)
- HDGF (heparin binding growth factor)
- EIF4EBP1 (eukaryotic translation initiation factor 4E binding protein 1)
- BARX2 (BARX homeobox 2)
- RPL22L1 (ribosomal protein L22 like 1)
- TFG (trafficking from ER to golgi regulator)
- FXYD5 (FXYD domain containing ion transport regulator 5)
- PPP1R2 (protein phosphatase 1 regulatory inhibitor subunit 2)
- TAB2 (TGF-beta activated kinase 1 (MAP3K7) binding protein 2)
- TNFRSF12A (TNF receptor superfamily member 12A)
- PSG8 (pregnancy specific beta-1-glycoprotein 8)
- PPP1R2B (PPP1R2 family member B)
- SPAG7 (sperm associated antigen 7)
- PSG4 (pregnancy specific beta-1-glycoprotein 4)
- NKX3-1 (NK3 homeobox 1)
- KDSR (3-ketodihydrosphingosine reductase)
- PTP4A2 (protein tyrosine phosphatase 4A2)
- WDR83OS (WD repeat domain 83 opposite strand)
- HNRNPC (heterogeneous nuclear ribonucleoprotein C)
- PSENEN (presenilin enhancer, gamma-secretase subunit)
- EXT1 (exostosin glycosyltransferase 1)
- CCDC124 (coiled-coil domain containing 124)
- SLC16A1 (solute carrier family 16 member 1)
- MORF4L1 (mortality factor 4 like 1)
- TRAF3IP2 (TRAF3 interacting protein 2)
- PSG1 (pregnancy specific beta-1-glycoprotein 1)
- SH3BGRL2 (SH3 domain binding glutamate rich protein like 2)
- QPCT (glutaminyl-peptide cyclotransferase)
- RNF145 (ring finger protein 145)
- LRRFIP1 (LRR binding FLII interacting protein 1)
- TAF10 (TATA-box binding protein associated factor 10)
- ST13P5 (ST13, Hsp70 interacting protein pseudogene 5)
- UBE2A (ubiquitin conjugating enzyme E2 A)
- IGFBP1 (insulin like growth factor binding protein 1)
- UBE2I (ubiquitin conjugating enzyme E2 I)
- CEACAM5 (CEA cell adhesion molecule 5)
- ATF4 (activating transcription factor 4)
- SYPL1 (synaptophysin like 1)
- RAP1BL (RAP1B like (pseudogene))

Gene set: PMC7553275-ppat.1008851.s008.xlsx-UP aafA Genes overlap-Common To Jejunum And Colon
Study: PMC7553275
